Organism: Nakaseomyces glabratus CBS 138
Source: Gene Ontology annotations
Aspect: biological process
Evidence codes: IDA direct assay

Genes annotated directly (1):
- DSS1 (exoribonuclease II): acts upstream of or within, IDA PMID:29311576

GO term: mitochondrial RNA catabolic process
The chemical reactions and pathways resulting in the breakdown of RNA transcribed from the mitochondrial genome and occurring in the mitochondrion.
Identifier: GO:0000957
Parent terms: is a mitochondrial RNA metabolic process; is a RNA catabolic process
